Organism: Rattus norvegicus
Source: Gene Ontology annotations
Aspect: biological process
Evidence codes: IEA electronic annotation; ISO sequence orthology

Genes annotated directly (3):
- Mthfd2 (methylenetetrahydrofolate dehydrogenase (NADP+ dependent) 2, methenyltetrahydrofolate cyclohydrolase): involved in, IEA; ISO
- Shmt2 (serine hydroxymethyltransferase 2): involved in, ISO
- Mthfd1l (methylenetetrahydrofolate dehydrogenase (NADP+ dependent) 1-like): involved in, ISO

GO term: formate biosynthetic process
The chemical reactions and pathways resulting in the formation of formate, also known as methanoate, the anion HCOO- derived from methanoic (formic) acid.
Identifier: GO:0015943
Synonyms: formate anabolism; formate biosynthesis; formate formation; formate synthesis; formic acid biosynthesis; formic acid biosynthetic process
Parent terms: is a formate metabolic process; is a monocarboxylic acid biosynthetic process
